# HAND2 (heart and neural crest derivatives expressed 2)

Organism: Homo sapiens
Source: ChEA3, Enrichr query co-occurrence library
Content: the 300 genes that most often appear with the factor in gene lists submitted for enrichment analysis

Co-occurring genes (297):
PDGFRA, OSER1, GATA6, TWIST1, PCDH7, NR2F2, MEIS1, HAND1, MEIS2, DCN, ACTA2, DLEC1, COL1A1, COL3A1, PITX2, WNT5A, IGFBP3, MEF2C, PTN, TBX3, HOXB2, VCAN, CXCL10, CYP1B1, IGFBP5,
GATA4, TNC, PTP4A3, EGR1, NRP1, LUM, NR2F1, LPAR1, TGFBI, BHLHE40, ALDH1A2, TGFB2, TBX2, SVEP1, TINAGL1, SLIT2, FOXF1, SLIT1, IGFBP7, SFRP1, SFRP2, GUCY1A1, GAS1, COL1A2, COL5A1,
TCF21, PDZRN3, DDR2, LEF1, CXCL12, CDH11, MFAP4, EDNRA, PRRX1, KLF4, DLK1, GJA1, SMIM29, PXDN, TMEM100, IGF2, THBS1, ADAMTS1, LOX, VIM, SERPINB8, SNAI2, BMP7, FLRT2, EDNRB,
FRZB, EBF3, EBF1, POSTN, GATA3, COL5A2, MSX1, AURKB, RGS5, NPRL3, COLEC11, EPHA3, DES, FOXC2, WT1, ACKR3, CCN1, MMP2, CCDC80, SOX9, EPHA4, MAF, COL6A3, VCAM1, GNG11,
FOS, HLX, FOXC1, FBN1, FOXF2, ZFPM2, TPM1, ZEB2, TIMP3, EFEMP1, HOXB5, PRICKLE1, CCN2, RGS4, RSPO3, FBLN2, BMP2, CCND1, SPARC, IRX3, PXMP2, ID4, BMP4, KDR, ACTC1,
OLFML3, FN1, NFIA, RARB, CDH2, MGP, SMOC2, SOX17, COL14A1, ANGPTL2, HAPLN1, NPY, HOXA5, H19, ISL1, ID3, CRYAB, MYLK, SPON1, TBX5, PRDM1, SIX1, ANKRD1, PROX1, JUN,
ADAM12, COL12A1, NFIB, THBS2, HEY1, MSX2, EBF2, CNN1, STC2, MAFB, SULF1, LRRC32, ANXA1, SOX2, PARM1, TBX20, ARID4A, CCL2, CXCR4, GREM1, RUNX1T1, ADGRA2, PITX1, FLNC, TAGLN,
HOOK2, FGFR1, FZD1, MYL9, GATA2, BCHE, RORA, PAX3, MN1, PGM5, PAPPA, EPHA7, COL4A1, HEY2, FST, CAVIN2, FGFR2, SGK1, IGF1, DKK1, ALDH1A3, MECOM, FLI1, RELN, CCND2,
SOX6, KIF26B, BNC2, DACT3, CRISPLD2, LPL, EFNB2, ETS1, ZBTB16, FBN2, TFAP2A, HOXD10, SLC6A2, BAMBI, SYNPO2, GFRA1, STMN2, HOXB3, NEFL, NCOA3, EPAS1, RGS2, COL15A1, CGNL1, COL6A2,
FZD2, MPPED2, MYOCD, IRX2, TXNIP, RBMS3, NR4A2, S1PR1, PRDM6, COL4A2, TGFBR3, EOMES, NEXN, RGMA, IGFBP2, ATF3, MRTFA, SERPINE1, MME, EN1, CSRP2, HSPB8, PLAT, MYC, BMP5,
ITGA11, HOXA3, ANGPT1, AGTR1, PDLIM3, TWIST2, PTGIS, EGR2, ADAMTS5, DPYSL3, PDGFRB, TBX18, ZIC1, DAB2, PKDCC, TNS1, AQP1, TENM4, ADM, BMPER, MYH11, PLPPR3, CDH19, ID1, COL11A1,
FAT4, CXCL14, HSPB1, PPARG, POPDC1, GADD45G, RUNX1, LTBP1, ARHGDIB, LAMA2, HOXC4, ITGA8, FBLN5, HOXC6, GLI2, LMOD1, ZFHX4, RUNX2, EMILIN2, FLRT3, CXXC1, CACNA1C
